Gene set: abnormal urogenital fold morphology
Species: Mus musculus (genes given as human orthologs)
Database: Harmonizome dataset MPO Gene-Phenotype Associations
Description: any structural anomaly of the pair of folds derived from the cloacal folds which give rise to a portion of the external genitalia; in male embryos they close over the urethral plate and fuse to form the spongy (penile) urethra and ventral aspect of the penis, not including the glans; failure of fusion of the urethral folds leads to hypospadias; in female embryos they fuse only anterior to the anus and form the labia minora (Mammalian Phenotype Ontology, MP_0011835)
Link: http://www.informatics.jax.org/searches/Phat.cgi?id=MP:0011835
Set type: phenotype
Association: gene-phenotype associations from phenotyping studies of knockout mice
Measurement: association by various assays depending on phenotype

Genes (2):
FOXC1 BMP5
